spermatogenic failure 42
Rattus norvegicus, Alliance of Genome Resources disease annotations

A spermatogenic failure characterized by multiple morphologic abnormalities of the flagella resulting in severly impaired sperm progressive motility and infertility that has material basis in homozygous or compound heterozygous mutation in the TTC29 gene on chromosome 4q31.22.

Identifier: DOID:0111923
Synonyms: SPGF42
Parent terms: is a autosomal recessive disease; is a spermatogenic failure
Evidence codes: IEA electronic annotation

Associated genes (1):
- Ttc29 (tetratricopeptide repeat domain 29): implicated via orthology, IEA based on TTC29 (Hsa)
